ZNF580 (zinc finger protein 580)
Homo sapiens, TransmiR v3, ChIP-seq

Level 1: binding at a predicted promoter (42):
hsa-mir-6080 hsa-mir-6842 hsa-mir-548aw hsa-mir-26a-1 hsa-mir-4441 hsa-mir-6784 hsa-mir-6835 hsa-mir-4999 hsa-mir-335 hsa-mir-1538 hsa-mir-4522 hsa-mir-2467 hsa-mir-6859-2 hsa-mir-1301 hsa-mir-7161 hsa-mir-4440 hsa-mir-6789 hsa-mir-548f-3 hsa-mir-626 hsa-mir-4503 hsa-mir-5703 hsa-mir-5093 hsa-mir-3185 hsa-mir-558 hsa-mir-12136
hsa-mir-3128 hsa-mir-6505 hsa-mir-6787 hsa-mir-1302-10 hsa-mir-1227 hsa-mir-5704 hsa-mir-486-1 hsa-mir-340 hsa-mir-3912 hsa-mir-153-1 hsa-mir-4793 hsa-mir-6836 hsa-mir-21 hsa-mir-12122 hsa-mir-7-3 hsa-mir-6752 hsa-mir-1302-3

Level 2: binding at a promoter supported by high-throughput data (79):
hsa-mir-1236, hsa-mir-1253, hsa-mir-1255b-2, hsa-mir-1278, hsa-mir-1285-1, hsa-mir-1292, hsa-mir-1307, hsa-mir-1914, hsa-mir-2909, hsa-mir-3115, hsa-mir-3130-2, hsa-mir-320a, hsa-mir-320b-2, hsa-mir-3651, hsa-mir-3656, hsa-mir-3662, hsa-mir-3680-1, hsa-mir-3909, hsa-mir-4438, hsa-mir-4448, hsa-mir-4470, hsa-mir-4485, hsa-mir-4515, hsa-mir-4639, hsa-mir-4646,
hsa-mir-4707, hsa-mir-4721, hsa-mir-4723, hsa-mir-4727, hsa-mir-4730, hsa-mir-4744, hsa-mir-4748, hsa-mir-4774, hsa-mir-4782, hsa-mir-499a, hsa-mir-5000, hsa-mir-5001, hsa-mir-5009, hsa-mir-5089, hsa-mir-5094, hsa-mir-548o-2, hsa-mir-586, hsa-mir-591, hsa-mir-598, hsa-mir-611, hsa-mir-6125, hsa-mir-625, hsa-mir-636, hsa-mir-638, hsa-mir-647,
hsa-mir-6512, hsa-mir-6514, hsa-mir-6516, hsa-mir-6733, hsa-mir-6735, hsa-mir-6759, hsa-mir-6762, hsa-mir-6766, hsa-mir-6780a, hsa-mir-6781, hsa-mir-6793, hsa-mir-6797, hsa-mir-6802, hsa-mir-6803, hsa-mir-6804, hsa-mir-6816, hsa-mir-6837, hsa-mir-6859-3, hsa-mir-6861, hsa-mir-6862-1, hsa-mir-6866, hsa-mir-6877, hsa-mir-6878, hsa-mir-6884, hsa-mir-6894,
hsa-mir-6895, hsa-mir-7111, hsa-mir-762, hsa-mir-877
